autosomal recessive chronic granulomatous disease 2
Homo sapiens, Rat Genome Database disease ontology annotations

A chronic granulomatous disease characterized by autosomal recessive inheritance that has material basis in mutation in the NCF2 gene on chromosome 1q25.

Identifier: DOID:0070191
Synonyms: autosomal recessive CGD, cytochrome B-positive, type II; autosomal recessive chronic granulomatous disease, cytochrome B-positive, type 2; autosomal recessive chronic granulomatous disease cytochrome b-positive type II; CDG2; CGD2; chronic granulomatous disease due to deficiency of NCF-2
Parent terms: is a autosomal recessive disease; is a chronic granulomatous disease
Evidence codes: EXP inferred from experiment; IAGP association of genotype and phenotype

Genes annotated directly (2):
- NCF1 (neutrophil cytosolic factor 1): IAGP from ClinVar PMID:18546332
- NCF2 (neutrophil cytosolic factor 2): EXP from CTD; IAGP from ClinVar; IAGP from OMIM; 12 more
